# cullin-RING ubiquitin ligase complex

Organism: Canis lupus familiaris
Source: Gene Ontology annotations
Aspect: cellular component
Evidence codes: IBA biological aspect of ancestor; IEA electronic annotation

Any ubiquitin ligase complex in which the catalytic core consists of a member of the cullin family and a RING domain protein; the core is associated with one or more additional proteins that confer substrate specificity.

Genes annotated directly (2):
- DET1 (DET1 partner of COP1 E3 ubiquitin ligase): part of, IBA; IEA
- GLMN (glomulin, FKBP associated protein): part of, IBA; IEA

Genes annotated directly: part of, IEA (13):
ZSWIM8 CUL7 CUL4A CUL9 CUL1 CUL2 ANAPC11 CUL3 CUL4B CUL5 A0A8I3S0P7 RBX1 CAND1

Further genes annotated to more specific terms (173):
A0A8I3NCD1, A0A8I3NFQ4, A0A8I3P1G9, A0A8I3PKY7, AMBRA1, AMN1, ANAPC1, ANAPC10, ANAPC13, ANAPC15, ANAPC16, ANAPC2, ANAPC4, ANAPC5, ANAPC7, ANKRD9, APPBP2, ARIH2, ASB16, ASB4, ASB7, ASB9, CACYBP, CCNF, CDC16,
CDC20, CDC20B, CDC23, CDC26, CDC27, CKS1B, CKS2, COMMD1, CRBN, DCAF1, DCAF10, DCAF11, DCAF12, DCAF13, DCAF15, DCAF16, DCAF17, DCAF4, DCAF5, DCAF6, DCAF7, DCAF8, DDB1, DDB2, DEPDC5,
DMAC2, DTL, ELOB, ENC1, ERCC8, FBXL12, FBXL13, FBXL14, FBXL15, FBXL16, FBXL17, FBXL18, FBXL19, FBXL2, FBXL20, FBXL22, FBXL3, FBXL4, FBXL5, FBXL6, FBXL7, FBXL8, FBXO11, FBXO15, FBXO17,
FBXO2, FBXO25, FBXO27, FBXO31, FBXO32, FBXO36, FBXO39, FBXO4, FBXO42, FBXO44, FBXO45, FBXO46, FBXO48, FBXO6, FBXO7, FBXO9, FBXW4, FBXW5, FBXW7, FBXW8, FEM1A, FEM1B, FEM1C, FZR1, KBTBD12,
KBTBD13, KBTBD2, KBTBD6, KBTBD8, KCTD10, KCTD13, KCTD17, KCTD2, KCTD5, KEAP1, KLHDC1, KLHDC10, KLHDC2, KLHL10, KLHL11, KLHL13, KLHL15, KLHL17, KLHL18, KLHL2, KLHL20, KLHL21, KLHL22, KLHL24, KLHL25,
KLHL29, KLHL30, KLHL32, KLHL35, KLHL36, KLHL38, KLHL4, KLHL40, KLHL41, KLHL42, KLHL6, KLHL7, KLHL8, LOC111090648, LOC119868768, LOC119868778, LOC491793, LOC492114, LOC609540, LRR1, LRRC41, MAD2L2, NCCRP1, PEF1, PRAME,
RNF7, SKP1, SKP2, SOCS7, SPOP, SPOPL, SPSB1, SPSB2, SPSB3, SPSB4, TMEM183A, TNFAIP1, TRIM21, TRPC4AP, UBE2S, USP47, WDTC1, ZER1, ZSWIM4, ZSWIM5, ZSWIM6, ZYG11A, ZYG11B

Identifier: GO:0031461
Synonyms: CRL complex; cullin complex
Parent terms: is a ubiquitin ligase complex
Child terms with annotated genes: anaphase-promoting complex (20); SCF ubiquitin ligase complex (60); Cul2-RING ubiquitin ligase complex (20); Cul3-RING ubiquitin ligase complex (44); Cul5-RING ubiquitin ligase complex (14); Cul7-RING ubiquitin ligase complex (4); Cul4-RING E3 ubiquitin ligase complex (32)
